Organism: Rattus norvegicus
Source: Gene Ontology annotations
Aspect: biological process
Evidence codes: ISO sequence orthology; ISS sequence or structural similarity

Genes annotated directly (3):
- F12 (coagulation factor XII): involved in, ISO
- Clu (clusterin): involved in, ISS; ISO
- Hdac6 (histone deacetylase 6): involved in, ISO

Further genes annotated to more specific terms (17):
Dnajb14, Rnf126, Derl1, Ubr5, Dnajb12, Dnajc18, Stub1, Atxn3, Ubr4, Ube2w, Klhl15, Cav1, Sdf2l1, Cul3, Ufd1, Vcp, Akirin2

GO term: response to misfolded protein
Any process that results in a change in state or activity of a cell or an organism (in terms of movement, secretion, enzyme production, gene expression, etc.) as a result of a misfolded protein stimulus.
Identifier: GO:0051788
Parent terms: is a response to topologically incorrect protein
Child terms with annotated genes: cellular response to misfolded protein (18)
